# axoneme part

Organism: Homo sapiens
Source: Harmonizome dataset COMPARTMENTS Curated Protein Localization Evidence Scores
Set type: cellular component
Association: protein-cellular component associations by integrating evidence from manual literature curation
Measurement: association by literature curation

Any constituent part of an axoneme, the bundle of microtubules and associated proteins that forms the core of cilia (also called flagella) in eukaryotic cells and is responsible for their movements. (Gene Ontology, GO_0044447)

Genes (51):
DNAH8, DNAH1, DNAH2, DNAH3, DNAH7, DNAH17, IFT122, CEP162, TTC21B, IFT140, WDR35, WDR19, IFT43, ARL6, DNAI2, ARFGEF2, RSPH4A, DNALI1, ODAD1, IFT52, IFT57, IFT20, IFT27, IFT74, IFT172,
IFT80, IFT70A, DYNC2LI1, IFT70B, IFT38, IFT88, IFT54, IFT81, IFT46, CTSH, DNAH5, IFT56, IFT22, KIFAP3, CIMAP1A, TXNDC2, ODF2, DNAH6, KIF17, FLACC1, AK1, KIF3A, KIF3B, ODF4, ODF1,
IFT25
